developmental and epileptic encephalopathy 6B
Danio rerio, Alliance of Genome Resources disease annotations

A developmental and epileptic encephalopathy characterized by early-infantile seizure onset, profoundly impaired intellectual development, and a hyperkinetic movement disorder that has material basis in heterozygous mutation in the SCN1A gene on chromosome 2q24.

Identifier: DOID:0070379
Synonyms: DEE6B; developmental and epileptic encephalopathy 6B, non-Dravet
Parent terms: is a autosomal dominant disease; is a developmental and epileptic encephalopathy
Evidence codes: IEA electronic annotation

Associated genes (2):
- scn1laa (sodium channel, voltage-gated, type I-like, alpha): implicated via orthology, IEA based on SCN1A (Hsa)
- scn1lab (sodium channel, voltage-gated, type I like, alpha b): implicated via orthology, IEA based on SCN1A (Hsa)
